Organism: Rattus norvegicus
Source: Reactome, Enrichment Map gene sets
Note: members projected from human orthologs

Genes (30):
- Fgf1 (fibroblast growth factor 1)
- Fgf10 (fibroblast growth factor 10)
- Fgf16 (fibroblast growth factor 16)
- Fgf17 (fibroblast growth factor 17)
- Fgf18 (fibroblast growth factor 18)
- Fgf2 (fibroblast growth factor 2)
- Fgf20 (fibroblast growth factor 20)
- Fgf22 (fibroblast growth factor 22)
- Fgf23 (fibroblast growth factor 23)
- Fgf3 (fibroblast growth factor 3)
- Fgf4 (fibroblast growth factor 4)
- Fgf5 (fibroblast growth factor 5)
- Fgf6 (fibroblast growth factor 6)
- Fgf7 (fibroblast growth factor 7)
- Fgf8 (fibroblast growth factor 8)
- Fgf9 (fibroblast growth factor 9)
- Fgfr2 (fibroblast growth factor receptor 2)
- Frs2 (fibroblast growth factor receptor substrate 2)
- Frs3 (fibroblast growth factor receptor substrate 3)
- Gab1 (GRB2-associated binding protein 1)
- Grb2 (growth factor receptor bound protein 2)
- Hras (HRas proto-oncogene, GTPase)
- Kras (KRAS proto-oncogene, GTPase)
- Nras (NRAS proto-oncogene, GTPase)
- Pik3ca (phosphatidylinositol-4,5-bisphosphate 3-kinase, catalytic subunit alpha)
- Pik3r1 (phosphoinositide-3-kinase regulatory subunit 1)
- Plcg1 (phospholipase C, gamma 1)
- Ptpn11 (protein tyrosine phosphatase, non-receptor type 11)
- Shc1 (SHC adaptor protein 1)
- Sos1 (SOS Ras/Rac guanine nucleotide exchange factor 1)

Pathway: Downstream signaling of activated FGFR2
Identifier: R-RNO-5654696.1
